Disease: congenital disorder of glycosylation Ir
Species: Rattus norvegicus
Database: Rat Genome Database disease ontology annotations
Description: A congenital disorder of glycosylation I that is characterized by failure to thrive, developmental delay, hypotonia, strabismus and hepatic dysfunction and has material basis in compound heterozygous mutation in the DDOST gene on chromosome 1p36.
Identifier: DOID:0080569
Synonyms: CDG1R; congenital disorder of glycosylation 1R; congenital disorder of glycosylation type 1R; congenital disorder of glycosylation, type Ir; DDOST-congenital disorder of glycosylation
Parent terms: is a congenital disorder of glycosylation type I; is a autosomal recessive disease
Evidence codes: ISO sequence orthology

Genes annotated directly (1):
- Ddost (dolichyl-diphosphooligosaccharide--protein glycosyltransferase non-catalytic subunit): ISO from OMIM; ISO from ClinVar PMID:16199547
